# High-Grade Squamous Intraepithelial Lesions

Organism: Homo sapiens
Source: Enrichr library DisGeNET
Set type: genes associated with a disease
Resource: https://www.disgenet.org

Genes (63):
AKT1, ARHGAP24, BLTP3A, BRD4, CAP1, CCL2, CCR2, CDKN2A, CTAA1, CYCSP38, DAPK1, EPHB2, ERBB2, FAS, FASLG, FHIT, FUS, GSTM1, GSTT1, HACD1, HIC1, HLA-DQB1, HLA-DQB2, HLA-DRB1, IBSP,
ID1, IFNG, LNPEP, MIB1, MIRLET7C, MKI67, MMP2, MPG, NFKB1, NOS1, NOS2, NR0B2, OTUD4, PAX1, PCDH10, PCNA, PMEL, PSMA1, PTPN6, PYCARD, RASSF1, RIPK4, SCGB3A1, SEC14L2, SERPINB6,
SERPIND1, SORBS1, SP1, STIL, STS, TERC, TERT, TP53, TP73, UBE2N, UHRF1, VEGFA, ZMYND10
